# Cytokines

Organism: Homo sapiens
Source: HGNC gene groups

This grouping includes families that fit the classical definition of cytokines as low-molecular-weight secreted proteins that act via specific receptors to coordinate immune and inflammatory responses.

Chemokine ligands (CCL) (45):
- CXCL10 (C-X-C motif chemokine ligand 10)
- CXCL16 (C-X-C motif chemokine ligand 16)
- CCL18 (C-C motif chemokine ligand 18)
- CCL15 (C-C motif chemokine ligand 15)
- CXCL13 (C-X-C motif chemokine ligand 13)
- CCL2 (C-C motif chemokine ligand 2)
- CCL26 (C-C motif chemokine ligand 26)
- CCL3L3 (C-C motif chemokine ligand 3 like 3)
- CCL7 (C-C motif chemokine ligand 7)
- CXCL6 (C-X-C motif chemokine ligand 6)
- CXCL2 (C-X-C motif chemokine ligand 2)
- CCL14 (C-C motif chemokine ligand 14)
- CCL21 (C-C motif chemokine ligand 21)
- CCL1 (C-C motif chemokine ligand 1)
- CXCL11 (C-X-C motif chemokine ligand 11)
- CCL11 (C-C motif chemokine ligand 11)
- CXCL17 (C-X-C motif chemokine ligand 17)
- CXCL1 (C-X-C motif chemokine ligand 1)
- CCL8 (C-C motif chemokine ligand 8)
- CCL3 (C-C motif chemokine ligand 3)
- CXCL9 (C-X-C motif chemokine ligand 9)
- CCL20 (C-C motif chemokine ligand 20)
- CCL4L2 (C-C motif chemokine ligand 4 like 2)
- CCL19 (C-C motif chemokine ligand 19)
- CXCL3 (C-X-C motif chemokine ligand 3)
- XCL1 (X-C motif chemokine ligand 1)
- CCL17 (C-C motif chemokine ligand 17)
- CCL28 (C-C motif chemokine ligand 28)
- CCL16 (C-C motif chemokine ligand 16)
- CXCL14 (C-X-C motif chemokine ligand 14)
- CXCL8 (C-X-C motif chemokine ligand 8)
- CCL27 (C-C motif chemokine ligand 27)
- CCL24 (C-C motif chemokine ligand 24)
- CCL23 (C-C motif chemokine ligand 23)
- CCL22 (C-C motif chemokine ligand 22)
- CCL25 (C-C motif chemokine ligand 25)
- CXCL12 (C-X-C motif chemokine ligand 12)
- CCL3L1 (C-C motif chemokine ligand 3 like 1)
- CX3CL1 (C-X3-C motif chemokine ligand 1)
- CXCL5 (C-X-C motif chemokine ligand 5)
- XCL2 (X-C motif chemokine ligand 2)
- CCL13 (C-C motif chemokine ligand 13)
- CCL4 (C-C motif chemokine ligand 4)
- CCL4L1 (C-C motif chemokine ligand 4 like 1)
- CCL5 (C-C motif chemokine ligand 5)

Interferons (IFN) (34):
IFNB1, IFNA7, IFNA17, IFNA8, IFNA16, IFNWP2, IFNL4, IFNL3, IFNWP18, IFNK, IFNA13, IFNL2, IFNWP19, IFNA1, IFNA12P, IFNWP4, IFNNP, IFNA11P, IFNA14, IFNG, IFNE, IFNL1, IFNA2, IFNA20P, IFNA6,
IFNA4, IFNWP15, IFNA21, IFNWP5, IFNA10, IFNWP9, IFNA5, IFNW1, IFNA22P

Interleukins (IL) (43):
- IL4 (interleukin 4)
- IL11 (interleukin 11)
- CXCL8 (C-X-C motif chemokine ligand 8)
- IL19 (interleukin 19)
- IL26 (interleukin 26)
- IL2 (interleukin 2)
- IL1A (interleukin 1 alpha)
- IL21 (interleukin 21)
- IL17A (interleukin 17A)
- IL32 (interleukin 32)
- IL17C (interleukin 17C)
- IL16 (interleukin 16)
- IL25 (interleukin 25)
- IL17D (interleukin 17D)
- IL36RN (interleukin 36 receptor antagonist)
- IL33 (interleukin 33)
- IL17F (interleukin 17F)
- IL24 (interleukin 24)
- IL27 (interleukin 27)
- IL1B (interleukin 1 beta)
- IL10 (interleukin 10)
- IL20 (interleukin 20)
- IL34 (interleukin 34)
- IL17B (interleukin 17B)
- IL9 (interleukin 9)
- IL13 (interleukin 13)
- IL12B (interleukin 12B)
- IL36B (interleukin 36 beta)
- IL36G (interleukin 36 gamma)
- IL18 (interleukin 18)
- IL31 (interleukin 31)
- IL36A (interleukin 36 alpha)
- IL7 (interleukin 7)
- IL37 (interleukin 37)
- IL1RN (interleukin 1 receptor antagonist)
- IL22 (interleukin 22)
- IL23A (interleukin 23 subunit alpha)
- IL15 (interleukin 15)
- IL3 (interleukin 3)
- IL5 (interleukin 5)
- IL6 (interleukin 6)
- IL38 (interleukin 38)
- IL12A (interleukin 12A)

Tumor necrosis factor superfamily (TNFSF) (18):
- CD40LG (CD40 ligand)
- CD70 (CD70 molecule)
- EDA (ectodysplasin A)
- FASLG (Fas ligand)
- LTA (lymphotoxin alpha)
- LTB (lymphotoxin beta)
- TNF (tumor necrosis factor)
- TNFSF10 (TNF superfamily member 10)
- TNFSF11 (TNF superfamily member 11)
- TNFSF12 (TNF superfamily member 12)
- TNFSF13 (TNF superfamily member 13)
- TNFSF13B (TNF superfamily member 13b)
- TNFSF14 (TNF superfamily member 14)
- TNFSF15 (TNF superfamily member 15)
- TNFSF18 (TNF superfamily member 18)
- TNFSF4 (TNF superfamily member 4)
- TNFSF8 (TNF superfamily member 8)
- TNFSF9 (TNF superfamily member 9)

Colony stimulating factors (CSF) (4):
CSF1, CSF2, CSF3, IL3

Identifier: HGNC group 3612
Parent terms: subgroup of Receptor ligands
Child terms with annotated genes: Chemokine ligands (CCL) (45); Interferons (IFN) (34); Interleukins (IL) (43); Tumor necrosis factor superfamily (TNFSF) (18); Colony stimulating factors (CSF) (4)
